Organism: Homo sapiens
Source: Harmonizome dataset GO Biological Process Annotations 2023
Set type: biological process
Association: gene-biological process associations from curated gene annotations
Measurement: association by literature curation

Genes (209):
A1CF, AAK1, AFM, AHSP, ANK2, APOA1, APOA2, ASDURF, ATF7IP, ATP1B1, ATP1B2, ATP1B3, BAG1, BAG2, BAG3, BAG4, BAG5, BAG6, C10orf90, CALR, CAMLG, CCNH, CCT2, CCT3, CCT4,
CCT5, CCT6A, CCT7, CCT8, CDC37, CDC37L1, CDK7, CEP63, CHEK2, CHP1, CLU, COA8, COG3, COG7, CPN2, CREB1, CREBL2, CRTAP, CRYAA, CRYAB, CSN3, CSNK2A1, CTNND1, DNAAF10, DNAAF2,
DNLZ, DSG1, DVL1, DVL3, EFNA1, EP300, EPHA4, FBXW7, FLNA, FLOT1, FLOT2, FYRD1, GAPDH, GBA3, GET1, GLMP, GNAQ, GOLGA7, GPI, GPIHBP1, GRN, GTPBP4, H1-5, HCFC1, HIP1,
HIP1R, HOXB-AS3, HPS4, HSP90AA1, HSP90AA2P, HSP90AA4P, HSP90AB1, HSP90AB2P, HSP90AB3P, HSP90AB4P, HSPA1A, HSPA1B, HSPD1, HYPK, IFT46, IGF1, IRGM, LAMP1, LAMP2, MAPK8IP3, MARCHF7, MCM8, MDM4, MFSD1, MORC3,
MSX1, MT3, MTMR9, MUL1, NAA15, NAA16, NAPG, NCLN, NOP53, OTUD3, P3H1, PARK7, PARVA, PDCD10, PDCL3, PDRG1, PER3, PEX19, PEX6, PFDN1, PFDN2, PFDN4, PFDN5, PFDN6, PFN1,
PFN2, PHB1, PHB2, PIH1D1, PIH1D2, PIK3R1, PIM2, PIN1, PINK1, PLPP3, POLR2E, PPARGC1A, PPIB, PRKCD, PRKN, PRKRA, PTEN, PTGES3, PYHIN1, PYURF, RAB21, RABL3, RASSF2, RPAP3, RPL11,
RPL17, RPL5, RPS7, RTN4, RUVBL1, RUVBL2, SAXO1, SEC16A, SEL1L, SMAD7, SOX17, SOX4, SPAG1, STK3, STK4, STUB1, STX12, STXBP4, SUMO1, SWSAP1, SYVN1, TAF1, TAF9, TAF9B, TBL1X,
TCP1, TELO2, TESC, TMEM88, TNIP2, TRIM37, TRIM39, TRIM44, TSC1, TSPAN1, TTI1, TTI2, TYROBP, UBE2B, URI1, USP13, USP19, USP2, USP27X, USP29, USP33, USP36, USP7, USP9X, UXT,
VBP1, VHL, WDR81, WFS1, WIZ, WNT10B, ZBED3, ZNF207, ZSWIM7

Gene set: protein stabilization
Any process involved in maintaining the structure and integrity of a protein and preventing it from degradation or aggregation. (Gene Ontology, GO_0050821)
Link: http://amigo.geneontology.org/amigo/term/GO_0050821
